Organism: Caenorhabditis elegans
Source: singleCellBase
Tissue: Embryos

Markers, PMID 31488706 (3):
ceh-19, glr-8, nhr-239

Cell type: Neuronal cells, Embryos
Subtypes: Pharyngeal neuron
Papers: C. elegansA lineage-resolved molecular atlas of embryogenesis at single-cell resolution
